ChIP_STAT3_18555785
Homo sapiens, Harmonizome dataset ESCAPE Omics Signatures of Genes and Proteins for Stem Cells

Study: PMID:18555785
Set type: PubMedID
Association: gene-PubMedID associations by PubMedID of publication reporting gene signature
Measurement: association by data aggregation

Genes (550):
A2M, AAAS, AARS1, ACAA1, ACO1, ADA, ADCK1, ADH7, ADHFE1, ADIPOR2, AGFG1, AGTRAP, ALDH16A1, ALKBH5, AMACR, ANAPC7, ANKLE2, ANKMY2, AP3D1, AP5B1, APBB2, APOBEC3B, APOE, APRT, ARF6,
ARHGAP27, ARHGEF12, ARL15, ARL6IP1, ARL6IP5, ARMC10, ARMC6, ARRDC2, ARSK, ART1, ASB16, ASF1B, ASNS, ASXL1, ATF6, ATG10, ATG14, ATG2A, ATP5F1A, ATP5PB, B4GALNT4, BBC3, BCL3, BCL6, BCL9L,
BMERB1, BRCA2, BRF1, BTBD1, C11orf24, C12orf57, C16orf46, C1orf210, C1QTNF9, C1RL, C22orf23, C2CD2L, C2CD3, C2orf42, C9orf152, CABP7, CACNB1, CALCOCO2, CALM2, CAMTA1, CAPNS1, CARTPT, CBX3, CCDC150, CCDC68,
CCNA2, CCND1, CCNE1, CCNO, CD38, CD63, CDC42EP4, CDK19, CDKN1A, CEP128, CEP95, CHMP2A, CHMP4C, CHRD, CIC, CISH, CIT, CKB, CLDN4, CLEC12A, CLK2, CLYBL, CMAS, CMTM6, CNP,
COA4, COBL, COG4, CORO1C, CORO7, COX6C, CPNE1, CPNE3, CPNE8, CRIPTO, CROT, CRPPA, CSF1, CSTF3, CTTN, CUL3, CXXC1, CYB561, CYB5R2, CYP51A1, CYP7B1, DALRD3, DCP1A, DDAH1, DDB1,
DDX3X, DDX5, DDX51, DDX59, DENND4B, DIDO1, DLC1, DNAJA3, DNAJB11, DNAJC6, DNTTIP2, DPEP3, DXO, ECI2, EDNRB, EEF1E1, EEF2K, EEF2KMT, EFEMP2, EIF1, EIF1AX, EIF2AK2, EIF2B5, EIF5A, ELFN1,
ELMOD2, ELOVL7, EMC10, ENDOG, ENGASE, EPHA7, EPHB4, ERF, ERGIC2, ESRP2, ESYT1, ETV6, EYA1, EZH2, FABP3, FAH, FASN, FASTK, FBXL13, FBXL6, FBXO15, FBXO36, FBXW8, FCHSD2, FERMT2,
FHOD3, FIGNL1, FLOT2, FN1, FOS, FOXP4, FYTTD1, GALNS, GCLC, GCSH, GFOD2, GFPT2, GID8, GJB3, GLDC, GLS, GMFG, GNL1, GOLGA3, GPCPD1, GPR146, GSR, GTF2A2, GTPBP6, H1-1,
H2BC15, H2BC3, H3C1, H4C12, H6PD, HAUS1, HCFC1R1, HCN3, HELB, HELLS, HERC2, HES5, HLTF, HMCES, HMGB2, HNRNPA2B1, HNRNPR, HOOK2, HOXB13, HSD17B11, HSD3B7, HSPA8, ICAM1, IER2, IER3,
IER3IP1, IFFO2, IFT22, IKZF4, IL6ST, IPPK, IRF1, IRF9, ITGB1, JAK3, JKAMP, JRK, JUNB, KATNB1, KCTD17, KIFC3, KLF9, KLHL24, KLK13, KPNA4, KRAS, KRCC1, LAMA1, LAMA5, LARGE1,
LDHB, LEFTY2, LENG1, LGALS12, LIN28A, LIPH, LMAN1, LOC100505767, LPP, LRP10, LRRC2, LRRC34, LSM4, LY6G6D, LY6G6E, MAP1S, MAP3K1, MAP3K14, MAPDA, MAPK1IP1L, MARK4, MATCAP2, MBD3, MCL1, MDC1,
MDK, MED23, MEPCE, MEX3A, MGAT4C, MIDN, MITD1, MLLT6, MMS19, MORC1, MORN3, MORN5, MOSPD3, MPND, MRPL30, MRPL51, MRRF, MSX1, MT3, MTMR12, MYBL2, MYBPH, MYC, MYCN, MYD88,
NANOG, NAPG, NAPRT, NCAPD2, NCCRP1, NDUFA13, NDUFA8, NDUFAF3, NDUFS7, NECAP2, NF2, NFAT5, NFKB1, NFKBIB, NFU1, NFXL1, NIPA2, NIPSNAP3A, NME1, NOC4L, NOD2, NOL3, NOLC1, NOTUM, NPAS1,
NR1D1, NR2F6, NRTN, NUP153, NUP88, NUP98, NUPR1, NXT1, ODC1, OPLAH, ORAI1, ORC3, ORC4, OSBPL1A, P2RX4, PABPC1, PAK6, PALM2AKAP2, PAQR8, PARP16, PARP3, PCDH18, PCIF1, PCOLCE, PDE12,
PDE9A, PDK4, PDSS2, PGAP6, PHACTR4, PIH1D1, PIM1, PIPOX, PKM, PKNOX1, PLAAT5, PLEKHO2, PLSCR1, PNMA2, PNPLA1, PNPT1, POLR1F, POLR2F, POU5F1, PPME1, PPP1CC, PPP2R5B, PPRC1, PRDX1, PRMT8,
PRODH, PROS1, PSEN2, PSMB2, PSMD3, PTGES3, PTMA, PTPN6, PURA, PWWP2B, QTGAL, RAB14, RAB3IL1, RAB5A, RAPGEF1, RARS2, RBAK, RBM18, RBMX, RELB, RFC5, RIF1, RIOK2, RNF185, ROPN1L,
RPAIN, RPAP1, RPL22, RPS10, RPS27A, RPS28, RRN3, RRP9, RTN4, SAMD4B, SBK1, SBNO1, SCAMP3, SCAP, SCGB3A1, SCP2, SDHB, SEC63, SEMA4B, SERPINE1, SF3B3, SFI1, SH3BP1, SIGIRR, SIRT2,
SKAP2, SLC15A1, SLC16A6, SLC25A36, SLC25A4, SLC27A2, SLC41A1, SLC43A1, SLC6A7, SLC75A1, SLC9A2, SLF2, SMAD6, SMAD7, SMAP2, SMARCA1, SMG5, SMOC1, SNCG, SNTA1, SNTB2, SNTG2, SOCS2, SOCS3, SOX2,
SPATA24, SPATS1, SPC24, SPRY2, SPSB1, SRRT, SSBP4, ST3GAL3, STAG1, STAP2, STAT3, STK38, STX16, SUGP2, SULF2, SYN3, SYNE4, TAF1C, TAL1, TBC1D15, TBC1D4, TCAM1P, TCEA3, TCF4, TEDC2,
TEP1, TFAM, TFG, THAP1, THRAP3, TIPARP, TKFC, TLNRD1, TMBIM1, TMED9, TMEM106A, TMEM40, TMEM79, TNIP2, TOMM40L, TOPORS, TPD52, TRAP1, TRAPPC2L, TRAPPC5, TRH, TRIM25, TRIM6, TRIM71, TRIM72,
TRIP12, TSSK6, TTK, TUBB, TULP3, TUT1, TWF1, U2AF1, U2SURP, UBA3, UBA7, UBC, UBE2L3, UBR5, UBTD1, UCK2, UNC13A, UPP1, USP32, USPL1, VDAC1, VILL, VPS28, VPS4A, VTI1A,
VWA5A, WDR55, WDR77, WFDC2, WHR1, WRAP53, WSB2, XPO1, ZBTB45, ZBTB8A, ZCWPW1, ZDHHC6, ZFAT, ZFP36, ZFP42, ZMPSTE24, ZNF205, ZNF219, ZNF280B, ZNF280D, ZNF446, ZNF518B, ZNF629, ZNF790, ZSCAN10
